Disease: T-Cell Large Granular Lymphocyte Leukemia
Species: Homo sapiens
Database: DisGeNET, all sources
UMLS: C1955861
Class: Neoplastic Process

Score 0.3 or more (2):
STAT3, STAT5B

Score below 0.1, mostly text-mined (33):
- NCAM1 (neural cell adhesion molecule 1)
- IL15 (interleukin 15)
- SOAT1 (sterol O-acyltransferase 1)
- STAT1 (signal transducer and activator of transcription 1)
- TRBV20OR9-2 (T cell receptor beta variable 20/OR9-2 (non-functional))
- B3GAT1 (beta-1,3-glucuronyltransferase 1)
- MS4A1 (membrane spanning 4-domains A1)
- IL2 (interleukin 2)
- VDR (vitamin D receptor)
- KRT20 (keratin 20)
- CASP8 (caspase 8)
- CD28 (CD28 molecule)
- CCR5 (C-C motif chemokine receptor 5)
- CSF3 (colony stimulating factor 3)
- ERBB4 (erb-b2 receptor tyrosine kinase 4)
- CXCR3 (C-X-C motif chemokine receptor 3)
- HRES1 (HTLV-1 related endogenous sequence (pseudogene))
- HTC2 (hypertrichosis 2 (generalized, congenital))
- IFNG (interferon gamma)
- IL15RA (interleukin 15 receptor subunit alpha)
- JAK3 (Janus kinase 3)
- MAP3K5 (mitogen-activated protein kinase kinase kinase 5)
- RAB4A (RAB4A, member RAS oncogene family)
- SBF1 (SET binding factor 1)
- CNTN2 (contactin 2)
- TRD (T cell receptor delta locus)
- TRG (T cell receptor gamma locus)
- TNFAIP3 (TNF alpha induced protein 3)
- NCR1 (natural cytotoxicity triggering receptor 1)
- KLRK1 (killer cell lectin like receptor K1)
- PKHD1L1 (PKHD1 like 1)
- MICA (MHC class I polypeptide-related sequence A)
- KLRC4-KLRK1 (KLRC4-KLRK1 readthrough)
